Disease: Dihydropyrimidine Dehydrogenase Deficiency
Species: Homo sapiens
Database: DisGeNET, all sources
UMLS: C1959620
Class: Disease or Syndrome

Score 0.3 or more (1):
- DPYD (dihydropyrimidine dehydrogenase)

Score below 0.1, mostly text-mined (6):
- TYMS (thymidylate synthetase)
- BRCA2 (BRCA2 DNA repair associated)
- FANCD2 (FA complementation group D2)
- PSEN1 (presenilin 1)
- EDIL3 (EGF like and discoidin domains 3)
- ANIB1 (aneurysm, intracranial berry 1)
